Disease: multiple epiphyseal dysplasia
Species: Drosophila melanogaster
Database: Alliance of Genome Resources disease annotations
Description: An osteochondrodysplasia that has material basis in defective cartilage mineralization into bone which results in irregular ossification centers of the located in hip or located in knee. The disease has symptom fatigue, has symptom joint pain.
Identifier: DOID:12721
Synonyms: epiphyseal dysplasia; MED; polyepiphyseal dysplasia
Parent terms: is a osteochondrodysplasia
Child terms with annotated genes: multiple epiphyseal dysplasia 4 (1); multiple epiphyseal dysplasia 7 (1); multiple epiphyseal dysplasia 1 (1)
Evidence codes: IEA electronic annotation

Associated genes (1):
- Tsp (Thrombospondin): implicated via orthology, IEA based on Comp (Mmu)

Further genes annotated to more specific terms (2):
- Prestin (prestin)
- CG5276 (uncharacterized protein)
